Organism: Mus musculus
Source: miEAA, miRTarBase mature

microRNAs (3):
mmu-miR-340-5p mmu-miR-17-5p mmu-miR-375-3p

microRNA set: Insm1
